microRNA set: RIBC2
Species: Homo sapiens
Database: miEAA, miRTarBase mature

microRNAs (1):
hsa-miR-124-3p
